Organism: Rattus norvegicus
Source: miEAA, miRBase Seed family mature

microRNAs (1):
rno-miR-711

microRNA set: GGACCCU
